Organism: Gallus gallus
Source: Gene Ontology annotations
Aspect: biological process
Evidence codes: IBA biological aspect of ancestor; IEA electronic annotation; IMP mutant phenotype

Genes annotated directly (7):
- CER1 (cerberus 1, DAN family BMP antagonist): involved in, IMP (part of determination of left/right asymmetry in lateral mesoderm) PMID:10499580; IEA
- LOC693258 (noggin 4): involved in, IEA; IBA
- NOG (noggin): involved in, IMP PMID:22683258; IEA; IBA
- NOG2 (noggin 2): involved in, IEA; IBA
- RBPMS2 (RNA binding protein, mRNA processing factor 2): involved in, IMP PMID:22683258; IMP PMID:25064856
- SHH (sonic hedgehog): involved in, IMP (occurs in ventral part of optic cup) PMID:11336495
- SMAD6 (SMAD family member 6): involved in, IMP PMID:21730158; IEA

Genes annotated directly: involved in, IBA (10):
A0A8V0YA64 CHRDL1 CHRDL2 GPR155 SKI SKIL SMURF2 SOST SPG20 VWC2L

Genes annotated directly: involved in, IEA (11):
FBN1 GREM1 HIPK2 HTRA3 LEMD3 LRP2 NOTCH1 SORL1 TMEM53 TNFAIP6 TRIM33

Genes annotated directly: involved in, IBA; IEA (4):
- VWC2 (von Willebrand factor C domain containing 2)
- SKOR1 (SKI family transcriptional corepressor 1)
- CHRD (chordin)
- SOSTDC1 (sclerostin domain containing 1)

GO term: negative regulation of BMP signaling pathway
Any process that stops, prevents, or reduces the frequency, rate or extent of the BMP signaling pathway.
Identifier: GO:0030514
Synonyms: down regulation of BMP signaling pathway; down-regulation of BMP signaling pathway; downregulation of BMP signaling pathway; negative regulation of BMP signalling pathway; negative regulation of bone morphogenetic protein signaling pathway; negative regulation of bone morphogenetic protein signalling pathway
Parent terms: is a regulation of BMP signaling pathway; is a negative regulation of transmembrane receptor protein serine/threonine kinase signaling pathway; is a negative regulation of cellular response to growth factor stimulus
Regulates: negatively regulates BMP signaling pathway
